Transcription factor: ZNF790 (zinc finger protein 790)
Species: Homo sapiens
Database: ChEA3 tissue library, lung
Content: genes co-expressed with the factor in samples of this tissue

Co-expressed genes (300):
ZNF813, RP3-449O17.1, AL354828.2, BLOC1S3, AC104634.3, AC007969.5, ZNF583, TSGA13, PSMG4, PYGM, TMEM134, RPL13AP25, TSEN2, NSUN6, ARHGAP42P4, MRPS33, NDUFA9, PAPOLG, ZNF345, SMIM11B, THAP6, RP3-323K23.3, RP11-529H20.3, TGFBR3L, RP11-169L17.3,
TM2D1, ZFP30, RP11-849H4.2, ZNF260, ZNF529, SFT2D3, CTD-3035D6.1, RP11-597D13.7, ZNF430, SPDYE15, OR1AB1P, RPL9P25, RP11-734J24.1, RP11-231P20.2, AC010886.2, RP11-777J24.1, ZNF571, RP11-343H5.4, FTLP5, RP3-499B10.3, USHBP1, RP11-269M20.1, RP13-130D24.1, STRC, MED17,
AC007679.1, HARBI1, DRAXIN, ZNF610, USE1, PCCA, AF224669.3, RP5-882O7.4, RP11-266L9.4, AP000304.12, ZNF726, STAP2, RPL10P14, RP4-533D7.3, ZNF253, CLK4, G6PC1, ZBTB8A, RSU1P2, FRG2C, ABHD1, ACTR3P2, CTA-313A17.3, KRT17P4, ZNF568,
MED6, FTLP3, MCM9, PCDHGA6, ELP4, RP11-289K10.1, SLC36A3, ZNF681, YWHAZP7, ZNF17, ZNF717, IRGM, RP11-515E23.1, HMGN2P4, AC069063.2, SPDYE3, CTD-2224J9.4, DBT, MTLN, RP11-8P13.1, TUBAP4, SLC24A2, RPL21P18, NANOG, PTGES3P3,
ZNF383, KIF6, OR6M1, TCF23, RP1-181J22.1, RP3-452M16.1, SLC27A5, METTL6, RP11-93O14.1, HNRNPA1P56, NTAN1P2, EEF1B2P5, RPL9P3, PPP1R2B, MCPH1, RP11-275I14.2, ZNF708, ARL5AP4, AC136289.1, ZNF674, RPL13AP7, RP11-304C16.3, BPIFA3, RP11-224O19.5, ZNF826P,
ZNF721, DUSP28, SNTG2, RP11-478C6.4, AC004980.9, RP11-480N24.4, ZNF771, RP11-736I10.2, RP11-85G20.2, AL353898.1, RPL21P38, NARF, SPDYE17, EDDM3DP, CA6, AP006285.1, AP006285.2, AC104389.32, RP11-407P2.1, AC007563.4, SLC25A53, DDX50P1, ZNF506, ZNF675, AC104451.2,
CTB-2L9.1, SPATA33, RWDD1, ZNF839, RP11-152C15.1, CYP2AB1P, UBE2D4, ZNF677, MMAA, LRIG2, PPP1R3E, REST, SLC25A34, CHRNA7, ZNF785, RPS27P25, FTH1P4, TMSB10P2, RP11-51O6.1, ZNF669, MRPS17P1, ZNF738, CARF, KCNN2, POLR2F,
CTD-3236F5.1, LSM8, IGHVII-20-3, GALR1, PKMP4, CLIC1P1, RPS2P55, GAPDHP1, GNPTG, WHAMM, SERF1B, MPLKIP, CTD-3131K8.1, LETM2, KCNA7, RP1-152L7.9, POU3F1, CINP, ABCG5, POLR1HASP, PABPN1L, MOCS3, MMP21, MAK, SULT2A1,
RP11-466F5.4, CTD-2006C1.13, SHISAL2A, SLC51A, C12orf71, PKNOX1, CCDC158, AC092155.1, EQTN, PRDM5, MESP2, RPL37P6, RP11-613H2.2, ATP8A2P3, PAAF1, HMGN2P9, CTD-2206N4.4, SUPT20HL1, NSUN3, ZIK1, ZNF596, ZNF138, RP11-73B8.1, SAA1, RP11-114H23.3,
ZBTB25, ZKSCAN3, METTL2B, SCAI, YWHAEP5, RP11-33B1.1, WDR17, SERF1A, RP11-500M8.7, GOLGA6L22, OR7A17, INSYN1, RP11-30K9.1, AC010287.1, RP11-57G10.1, GTF2IP11, ARMH3, ZNF599, ZNF766, ZNF273, RP11-85G20.1, TSPAN5, FTH1P8, PMS2P3, ZNF544,
RP11-226E21.4, RWDD2B, PPIAP22, NPM1P33, RP13-93L13.2, CTC-360J11.4, IL40, RNFT2, LRRC57, TMEM160, Z97634.3, RP11-9D8.1, AC074019.2, C8orf74, GAPDHP71, CTD-2192J16.15, ZNF737, COMMD1, RP11-144L1.8, TMEM213, ISCA2, ROMO1, SHLD2P2, CTD-3105H18.14, DHODH,
RPS15AP5, AC008065.1, RP1-22N22.1, CTD-2349B8.1, ZNF85, PSMD9, SLC4A5, CCDC127, PMS2P5, LRTOMT, YWHAEP7, AP000687.1, TMEM138, KRT26, PNPLA1, SUGT1, RP11-455G16.1, HNRNPKP1, F8A2, RP11-177B4.1, RP11-411B6.6, RP11-366M4.1, RP11-111M22.2, ZNF7, LRRC37A7P
